Organism: Mus musculus
Source: miEAA, miRPathDB GO Biological process mature

microRNAs (4):
mmu-miR-1306-5p mmu-miR-466b-5p mmu-miR-466c-5p mmu-miR-466o-5p

microRNA set: negative regulation of protein complex disassembly
